Organism: Rattus norvegicus
Source: PathWhiz, Enrichment Map gene sets
Note: members projected from human orthologs

Genes (4):
- Gbe1 (1,4-alpha-glucan branching enzyme 1)
- Gpi (glucose-6-phosphate isomerase)
- Gys1 (glycogen synthase 1)
- Pgm2 (phosphoglucomutase 2)

Pathway: Starch and Sucrose Metabolism
Identifier: PW002481
